Focal dystonia
Homo sapiens, Enrichr library Rare Diseases GeneRIF Gene Lists

Set type: genes associated with a disease
Resource: https://www.ncbi.nlm.nih.gov/gene/about-generif

Genes (107):
GABRA1, COL6A3, ATP1A3, ANO3, TOR1AIP1, GCHFR, ATM, SYNE1, FTL, COX20, CACNA1A, CIZ1, DYT7, GABRB3, MECP2, GNAL, MT-ND1, TOR1B, SPR, BCL2, NPY, SCN8A, THAP1, TGM6, ADAR,
PANK2, DRD1, ATP13A2, DRD2, NKX2-1, COL6A2, ANPEP, TOR1AIP2, MT-ND6, KMT2B, DYT13, HLA-DQA1, ATCAY, SGCZ, APOE, POLG, SLC16A2, C9orf72, TBP, MECR, BSCL2, BDNF, NALCN, HLA-DQB1, DYT17,
GNE, TUBB4A, GCH1, HTRA2, FBXO7, VPS16, BMP4, ADCY5, TAF1, LRRK2, SGCE, ATXN3, KCTD17, HIBCH, SLC6A3, MAPT, HSPA8, RARB, PLA2G6, EIF2S1, SLC18A2, PTS, ATP1A2, HLA-DRB1, TH,
PRKN, QDPR, KLHL14, CLCN1, CACNA1B, HTT, ARSG, PRKRA, SYNE2, HPCA, DRD5, TOR2A, TOR1A, DSC3, DYT21, ECHS1, GCDH, SLC39A14, RELN, PRRT2, PRKCG, ALS2, GABRG2, PCBD1, ARX,
TPI1, CYP2D6, SPG11, SLC19A3, WDR45, SYNE3, FOXC2
